Organism: Drosophila melanogaster
Source: Alliance of Genome Resources curated wild-type expression

Genes expressed here (1):
- Poxm (Pox meso): (embryonic stage 16, in situ reporter) PMID:17942482

Further genes annotated to more specific terms (3):
- mtSSB (mitochondrial single stranded DNA-binding protein)
- Ptx1 (Ptx1)
- caps (capricious)

Structure: muscle cell of ventral oblique muscle 1
Any muscle cell (FBbt:00005074) that is part of some ventral oblique muscle 1 (FBbt:00059140).
Identifier: FBbt:00110249
Synonyms: muscle cell of muscle 30; VO1 muscle cell
Parent terms: is a ventral oblique muscle cell; part of ventral oblique muscle 1
Child terms with annotated genes: muscle cell of A1-7 ventral oblique muscle 1 (2); muscle cell of abdominal 8 ventral oblique muscle 1 (1)
